Disease: bladder squamous cell carcinoma
Species: Danio rerio
Database: Alliance of Genome Resources disease annotations
Description: A carcinoma of bladder that is manifested in squamous cells of the bladder.
Identifier: DOID:3742
Parent terms: is a squamous cell carcinoma; is a bladder carcinoma
Evidence codes: IEA electronic annotation

Associated genes (2):
- ptena (phosphatase and tensin homolog A): marker via orthology, IEA based on PTEN (Hsa)
- ptenb (phosphatase and tensin homolog B): marker via orthology, IEA based on PTEN (Hsa)
